HOLOPROSENCEPHALY SEQUENCE
Homo sapiens, Enrichr library ClinVar 2025

Set type: genes associated with a disease
Resource: https://www.ncbi.nlm.nih.gov/clinvar/

Genes (11):
- CDON (cell adhesion associated, oncogene regulated)
- CNOT1 (CCR4-NOT transcription complex subunit 1)
- DISP1 (dispatched RND transporter family member 1)
- DLL1 (delta like canonical Notch ligand 1)
- FGF8 (fibroblast growth factor 8)
- FGFR1 (fibroblast growth factor receptor 1)
- FOXH1 (forkhead box H1)
- GLI2 (GLI family zinc finger 2)
- NODAL (nodal growth differentiation factor)
- PTCH1 (patched 1)
- TGIF1 (TGFB induced factor homeobox 1)
